Structure: future forebrain floor plate
Species: Mus musculus
Database: Alliance of Genome Resources curated wild-type expression
Identifier: EMAPA:32919
Parent terms: is a floor plate; part of future forebrain
Aspect: anatomical structure

Genes expressed here (2):
- Fstl1 (follistatin-like 1): (TS15, RNA in situ) PMID:17129766; (TS15, RNA in situ) PMID:19595790
- Shh (sonic hedgehog signaling molecule): (TS15, immunohistochemistry) PMID:18801334; (TS15, RNA in situ) PMID:18452488
